synaptic vesicle budding from presynaptic endocytic zone membrane
Drosophila melanogaster, Gene Ontology annotations

Evagination of the presynaptic membrane, resulting in the formation of a new synaptic vesicle.

Identifier: GO:0016185
Synonyms: synaptic vesicle budding from pre-synaptic membrane; synaptic vesicle budding involved in synaptic vesicle endocytosis
Parent terms: is a synaptic vesicle budding; part of synaptic vesicle endocytosis
Aspect: biological process
Evidence codes: IBA biological aspect of ancestor; IMP mutant phenotype

Genes annotated directly (1):
- shi (shibire): involved in, IMP PMID:15014125; IBA
